# increased protein level in autophagosome

Organism: Schizosaccharomyces pombe
Source: PomBase single-locus phenotype annotations

A cell phenotype in which the amount of protein measured in autophagosomes is higher than normal when the cell is in the vegetative growth phase of the life cycle. Total protein or a specific protein may be affected.

Genes whose perturbation gives this phenotype (1):
- nem1 (Nem1-Spo7 phosphatase complex catalytic subunit Nem1): nem1delta (deletion, microscopy) PMID:30116786

Identifier: FYPO:0002703
Synonyms: increased autophagosomal protein level during vegetative growth; increased protein level in autophagic vacuole during vegetative growth; increased protein level in autophagosome during vegetative growth; protein accumulation in autophagosomes
Parent terms: is a increased protein level during vegetative growth
